Nephrolithiasis
Homo sapiens, Harmonizome dataset DISEASES Curated Gene-Disease Association Evidence Scores 2025

Formation of stones in the KIDNEY. (Experimental Factor Ontology, EFO_0004253)

Set type: disease
Association: gene-disease associations by integrating evidence from manual literature curation
Measurement: association by literature curation

Genes (9):
CASR CYP27B1 SPP1 ORAI1 SLC26A1 FGF23 IL1RN KL CLDN14
